# Infectious arthritis

Organism: Homo sapiens
Source: Enrichr library Rare Diseases GeneRIF ARCHS4 Predictions
Set type: genes associated with a disease
Resource: https://www.ncbi.nlm.nih.gov/gene/about-generif

Genes (200):
ABTB1, ACSL1, ADA2, ADAM8, ADCY7, ADGRE2, ADGRE5, ALOX5, AMPD3, AOAH, AP5B1, APBB1IP, APOBR, AQP9, ARAP1, ARHGAP25, ARHGAP27, ARHGAP30, ARHGAP4, ARHGAP45, ARHGAP9, ARRB2, BCL3, BCL6, C3AR1,
C5AR1, CASP4, CCR1, CCR5, CD14, CD300LB, CD4, CD53, CD68, CDC42SE1, CEACAM3, CEBPB, CFP, CHST15, CLEC4E, CLEC7A, CORO1A, CSF2RB, CTSS, CTSZ, CYBA, CYBB, CYTH1, CYTH4, DOCK2,
DOK3, DPEP2, EFHD2, EHBP1L1, EHD1, ELF4, ELL, EMILIN2, EVI2B, FCER1G, FCGR2C, FCGRT, FERMT3, FGR, FMNL1, FPR1, FPR2, GBP2, GMIP, GNAI2, GPR84, GPSM3, GRK2, GRN, HCK,
HCLS1, HELZ2, HK3, HLA-A, HLA-B, HLA-E, IFI30, IFNGR2, IL10RA, IL17RA, IL6R, IRF1, IRF5, ITGAM, ITGAX, JAML, LAPTM5, LCP1, LCP2, LGALS9, LILRA1, LILRA6, LILRB1, LILRB2, LILRB3,
LILRB4, LITAF, LRRC25, LSP1, LYN, MAN2B1, MGAT1, MPEG1, MX2, MYD88, MYO1F, MYO1G, MYO9B, NADK, NBEAL2, NCF1, NCF1B, NCF1C, NCF2, NCF4, NCKAP1L, NFAM1, NFKB2, NINJ1, NLRC4,
NLRC5, NOD2, NPL, OGFR, OSCAR, P2RY13, PARVG, PIK3AP1, PIK3CD, PIK3R5, PILRA, PLBD1, PLCB2, PLEKHO2, PPM1M, PPP1R18, PRKCD, PTAFR, PTPN6, RASSF5, RELB, RELT, RHOG, RIN3, RNF149,
RNF19B, RPS6KA1, SBNO2, SECTM1, SELPLG, SH3BP1, SHKBP1, SIGLEC1, SIGLEC14, SIGLEC5, SIGLEC9, SIRPA, SIRPB1, SIRPB2, SLC11A1, SLC15A3, SLC43A2, SMAP2, SPI1, SQOR, STAT6, STK40, STX11, STXBP2, TAP1,
TBXAS1, TCIRG1, TGFB1, THEMIS2, TLR1, TLR2, TLR4, TLR8, TMEM127, TNFAIP2, TNFRSF14, TNFRSF1B, TNIP1, TOM1, TRIM25, TYMP, TYROBP, UNC93B1, VASP, VAV1, VSIR, WAS, WIPF1, ZC3H12A, ZDHHC18
